Organism: Homo sapiens
Source: Gene Ontology annotations
Aspect: cellular component
Evidence codes: IBA biological aspect of ancestor; IDA direct assay; IEA electronic annotation; IMP mutant phenotype; IPI physical interaction

Genes annotated directly (9):
- BAK1 (BCL2 antagonist/killer 1): part of, IDA PMID:21041309; IPI PMID:22515821
- BAX (BCL2 associated X, apoptosis regulator): part of, IDA PMID:21199865; IEA
- BCL2 (BCL2 apoptosis regulator): part of, IEA
- BCL2L1 (BCL2 like 1): part of, IDA PMID:21199865; IPI PMID:21856303; IPI PMID:22515821; IEA
- BCL2L11 (BCL2 like 11): part of, IPI PMID:20066663; IEA
- BCL2L2 (BCL2 like 2): part of, IPI PMID:15694340; IMP PMID:16645638
- BIK (BCL2 interacting killer): part of, IPI PMID:15694340; IBA
- MCL1 (MCL1 apoptosis regulator, BCL2 family member): part of, IPI PMID:20066663; IPI PMID:21132008; IDA PMID:21199865; IEA
- PMAIP1 (phorbol-12-myristate-13-acetate-induced protein 1): part of, IPI PMID:21132008

Further genes annotated to more specific terms (1):
- BAD (BCL2 associated agonist of cell death)

GO term: Bcl-2 family protein complex
A protein complex that consists of members of the Bcl-2 family of anti- and proapoptotic regulators. Bcl-2 proteins respond to cues from various forms of intracellular stress, such as DNA damage or cytokine deprivation, and interact with opposing family members to determine whether or not the caspase proteolytic cascade should be unleashed.
Identifier: GO:0097136
Parent terms: is a protein-containing complex
Child terms with annotated genes: BAD-BCL-2 complex (2); BIM-BCL-xl complex (1); BIM-BCL-2 complex (1); BAX complex (1); BAK complex (2); BCL-2 complex (1)
